Set: Renal Glomerulus Hypertrophy MP:0011294
Species: Mus musculus
Database: Enrichr library MGI Mammalian Phenotype Level 4 2024
Set type: genes associated with a phenotype
Resource: http://www.informatics.jax.org/

Genes (19):
- Lepr (leptin receptor)
- REN
- E2f2 (E2F transcription factor 2)
- Crim1 (cysteine rich transmembrane BMP regulator 1)
- Ptgs2 (prostaglandin-endoperoxide synthase 2)
- Lep (leptin)
- Bag6 (BCL2-associated athanogene 6)
- Fas (Fas cell surface death receptor)
- Lyn (Lyn proto-oncogene, Src family tyrosine kinase)
- Nos3 (nitric oxide synthase 3, endothelial cell)
- Cebpb (CCAAT/enhancer binding protein beta)
- Gdnf (glial cell line derived neurotrophic factor)
- Bcl2 (B cell leukemia/lymphoma 2)
- Golm1 (golgi membrane protein 1)
- Esr1 (estrogen receptor 1 (alpha))
- Vegfa (vascular endothelial growth factor A)
- Gne (glucosamine (UDP-N-acetyl)-2-epimerase/N-acetylmannosamine kinase)
- Nphs2 (nephrosis 2, podocin)
- Cd2ap (CD2-associated protein)
